# ZNF578 (zinc finger protein 578)

Organism: Homo sapiens
Source: ChEA3 tissue library, osteoblast
Content: genes co-expressed with the factor in samples of this tissue

Co-expressed genes (300):
THEMIS, TLR1, PCYOX1, FAM3C, WDR26, ZNF528, PRRG1, IFNAR1, SERPINI1, KLHL27, ATP6AP2, TMED10, FUCA1, MYO6, PCDHGA4, ITFG1, PREPL, GPR137B, SERINC1, TMEM9B, RNF11, SERINC3, FANK1, LONRF2, KIF3A,
GALNT11, NAALADL2, ZFP28, RP11-49C9.2, NLRP10, GPRASP2, GRAMD2B, ANXA9, ATP11B, TCAF1, MMAA, PLCB4, PRKAR1A, ZNF229, CPNE3, CSF2RB, IDS, TMEM254, COLGALT2, SLC9A6, REEP5, TMEM50B, ARID4A, CCND2, FAM8A1,
HS2ST1, KCTD16, CROT, ZNF610, NAPEPLD, CLCC1, MDGA1, FKTN, RPS18P9, ARL6IP5, ANKRD6, C5orf15, NIPSNAP3B, ATOSA, DCAF6, RP3-382I10.7, NDFIP2, MYOZ2, EXOC6B, PCDHGA2, SOS1, NFAT5, GIT2, ZMAT3, IQSEC1,
FBXL17, MCFD2, SECISBP2L, ZNF415, TGOLN2, ARFIP1, ZFC3H1, EIF4E3, YTHDF3, ZNF433, PIGZ, NT5C1B, ZNF404, SLC39A10, CFAP206, STS, SEL1L, PIGK, DAB2, TMEM178B, SACM1L, RTN3, OSTN, SH3BP5, EIF2AK3,
RAB5B, RALGAPB, RNF141, COPZ2, FAM20B, PKD2, SIPA1L1, LRIF1, CMTM4, AHCYL2, AFTPH, GPC4, CCDC80, KIAA1671, EPDR1, TAB3, LYRM9, ENPP4, PADI1, HCG9P5, ITM2B, CTD-2623N2.3, PLA2G12A, DORIP1, ARMCX4,
ABCA2, EVI5, CALD1, HEATR5A, C4orf33, TTC3P1, CREBL2, EDEM3, KIAA0232, ITGBL1, ZNF287, GMCL1, TMEM170B, DIPK1A, ATP6V0A1, GINM1, CD99L2, CDC50A, SLC30A4, RNF103, ATRN, FBXO33, PJA2, LANCL1, CTSO,
BTRC, FRY, VAMP3, GTF2IP4, CTBS, ALDH5A1, GS1-124K5.10, LMBRD2, TSPAN3, RMDN2, SPTBN4, MAP9, FCHSD2, TTC13, SYNJ1, AC009120.3, ZC3H7A, LMLN, CLCN3, NT5C2, CYP2U1, PTPRM, AL513122.1, CCDC39, MEGF9,
TMEM47, SETD7, CCPG1, BST1, CMAHP, SAMD8, ZNF449, PDCD4, NBR1, VAMP4, OR2C3, ARMCX2, ARB2A, RP11-266K4.1, SLC35B3, BMI1, NAP1L3, OSBPL1A, CYP2A7, ZNF846, ATP10D, PCDHGA7, HFE, MR1, RAPH1,
ETFDH, VNN1, SUMF1, RP11-111K18.1, AKAP11, PAPPA2, DISP1, ERP44, C2orf66, STX6, SPPL2A, RNF170, SAXO4, NCSTN, BMPR2, ABHD15, UBR3, HPS5, DCAF5, SLC46A3, PHKB, VPS41, ZFP3, LDLRAP1, EIF4G3,
ZNF10, OGA, KAT2B, MAPRE3, NEO1, GPR107, TK2, TM9SF3, NR3C2, KIFAP3, ZDHHC21, RCAN2, PAM, JKAMP, SYPL1, CHIC1, SGCB, PALS1, ITGA7, MINDY3, STX7, OR10A6, PTPRO, ZNF432, ANKRD42,
FAABTP, MTPN, MTM1, AGL, SGMS2, TAX1BP1, FIG4, THEM5, RP11-686D22.7, NEK7, GLS, CYP2E1, HTR2A, NDFIP1, PPIP5K1, PCDHGB1, COL4A4, KIAA0319L, MFSD11, RP11-507K12.1, DNAI3, ZNF582, RAB3GAP1, ZNF559-ZNF177, TAGAP,
PCDHGB3, TACR2, ZNF540, PLA2G15, GOLGA8M, MFAP5, RP3-454G6.2, SCAMP1, GOLM2, PGRMC2, EEA1, SMIM14, ARMCX3, LMBRD1, PSEN1, MOSPD2, DTWD2, PADI2, TMEM200A, CERT1, TRPC1, HTR7P1, UBE2FP3, TSPYL1, ZDHHC17
